# ARPC4

Organism: Homo sapiens
Source: Enrichr library huMAP
Set type: proteins that physically interact with the named protein or belong to its complex
Resource: http://proteincomplexes.org/

Genes (32):
- EIF4E (eukaryotic translation initiation factor 4E)
- TWF1 (twinfilin actin binding protein 1)
- ARPC1A (actin related protein 2/3 complex subunit 1A)
- CORO1C (coronin 1C)
- RRM1 (ribonucleotide reductase catalytic subunit M1)
- ACTN4 (actinin alpha 4)
- ARPC5L (actin related protein 2/3 complex subunit 5 like)
- ACTR2 (actin related protein 2)
- MYO5A (myosin VA)
- PPP1CB (protein phosphatase 1 catalytic subunit beta)
- ARPC3 (actin related protein 2/3 complex subunit 3)
- EFHD2 (EF-hand domain family member D2)
- CALM1 (calmodulin 1)
- ACTN1 (actinin alpha 1)
- CFL1 (cofilin 1)
- RPAP1 (RNA polymerase II associated protein 1)
- COBL (cordon-bleu WH2 repeat protein)
- PLEKHG3 (pleckstrin homology and RhoGEF domain containing G3)
- ARPC2 (actin related protein 2/3 complex subunit 2)
- RAI14 (retinoic acid induced 14)
- HNRNPLL (heterogeneous nuclear ribonucleoprotein L like)
- MYO5C (myosin VC)
- ABLIM1 (actin binding LIM protein 1)
- MYO5B (myosin VB)
- SORBS2 (sorbin and SH3 domain containing 2)
- CFL2 (cofilin 2)
- SSH2 (slingshot protein phosphatase 2)
- ARPC1B (actin related protein 2/3 complex subunit 1B)
- CORO1B (coronin 1B)
- ARPC5 (actin related protein 2/3 complex subunit 5)
- ACTG1 (actin gamma 1)
- WDR1 (WD repeat domain 1)
